histone H3K9 acetyltransferase activity
Danio rerio, ZFIN single-gene phenotypes, by affected structure or process

Catalysis of the reaction: acetyl-CoA + histone H3 L-lysine (position 9) = CoA + histone H3 N6-acetyl-L-lysine (position 9).

Identifier: GO:0043992
Synonyms: histone acetylase activity (H3-K9 specific); histone acetyltransferase activity (H3-K9 specific); histone H3-K9 acetyltransferase activity; histone lysine N-acetyltransferase activity (H3-K9 specific)
Parent terms: is a histone H3 acetyltransferase activity
Aspect: molecular function

Genes whose perturbation gives this phenotype (2):
- hdac3 (histone deacetylase 3): (increased occurrence) AB + MO1-hdac3 ZDB-PUB-140710-1
- ncor2 (nuclear receptor corepressor 2): (increased occurrence) AB + MO1-ncor2 ZDB-PUB-140710-1
